CTC1
Homo sapiens, miEAA, NPInter mature

microRNAs (14):
hsa-miR-29b-2-5p, hsa-miR-212-3p, hsa-miR-29a-3p, hsa-miR-331-3p, hsa-miR-876-3p, hsa-miR-29c-3p, hsa-miR-3167, hsa-miR-93-3p, hsa-miR-652-3p, hsa-miR-25-3p, hsa-miR-106b-3p, hsa-miR-769-3p, hsa-miR-615-3p, hsa-miR-100-5p
